Duane retraction syndrome 2
Xenopus tropicalis, Alliance of Genome Resources disease annotations

A Duane retraction syndrome that has material basis in heterozygous mutation in the CHN1 gene on chromosome 2q31.

Identifier: DOID:0061028
Synonyms: CHN1-RELATED CONDITION; Duane retraction syndrome type 2; Duane syndrome type 2; DURS2
Parent terms: is a autosomal dominant disease; is a Duane retraction syndrome
Evidence codes: IEA electronic annotation

Associated genes (1):
- chn1 (chimerin 1): implicated via orthology, IEA based on CHN1 (Hsa)
